# GABA-ergic synapse (GO:0098982)

Organism: Mus musculus
Source: miEAA, GO Annotations indirect mature

microRNAs (207):
mmu-miR-144-3p, mmu-miR-5113, mmu-miR-19b-3p, mmu-miR-744-5p, mmu-miR-466i-3p, mmu-miR-329-3p, mmu-miR-3097-3p, mmu-miR-1981-5p, mmu-miR-511-3p, mmu-miR-761, mmu-let-7e-5p, mmu-miR-1198-5p, mmu-miR-542-3p, mmu-miR-466e-5p, mmu-miR-101b-3p, mmu-miR-1912-3p, mmu-miR-3098-5p, mmu-miR-762, mmu-miR-98-5p, mmu-miR-5125, mmu-miR-5119, mmu-miR-3089-5p, mmu-miR-302d-3p, mmu-miR-466d-3p, mmu-let-7a-5p,
mmu-miR-211-5p, mmu-miR-344e-3p, mmu-miR-8114, mmu-miR-181a-5p, mmu-miR-361-5p, mmu-miR-466m-3p, mmu-miR-466b-3p, mmu-miR-669b-5p, mmu-miR-3065-5p, mmu-miR-149-5p, mmu-miR-384-5p, mmu-miR-582-5p, mmu-miR-1896, mmu-miR-1971, mmu-miR-30b-5p, mmu-miR-337-5p, mmu-miR-466n-5p, mmu-miR-343, mmu-miR-297b-3p, mmu-miR-590-3p, mmu-miR-466q, mmu-miR-770-3p, mmu-miR-875-3p, mmu-miR-223-3p, mmu-miR-377-3p,
mmu-miR-327, mmu-miR-15a-5p, mmu-miR-760-5p, mmu-miR-105, mmu-miR-129-1-3p, mmu-miR-297b-5p, mmu-miR-30a-5p, mmu-miR-376c-3p, mmu-miR-669c-3p, mmu-miR-539-5p, mmu-miR-410-3p, mmu-miR-466l-3p, mmu-miR-297c-5p, mmu-miR-505-5p, mmu-miR-30d-5p, mmu-miR-291a-3p, mmu-miR-467f, mmu-miR-190a-5p, mmu-miR-96-5p, mmu-miR-1a-3p, mmu-miR-467g, mmu-miR-425-5p, mmu-miR-1195, mmu-miR-299a-3p, mmu-miR-5127,
mmu-miR-124-3p, mmu-miR-466e-3p, mmu-miR-706, mmu-miR-374b-5p, mmu-miR-691, mmu-miR-146a-3p, mmu-miR-214-3p, mmu-miR-324-3p, mmu-miR-669n, mmu-miR-30e-5p, mmu-miR-344d-3p, mmu-miR-1b-5p, mmu-miR-466c-3p, mmu-miR-10a-5p, mmu-miR-466h-3p, mmu-miR-3057-5p, mmu-miR-3473a, mmu-miR-1191a, mmu-miR-218-5p, mmu-miR-17-5p, mmu-miR-488-3p, mmu-miR-466f-3p, mmu-miR-9-5p, mmu-miR-1897-5p, mmu-miR-466k,
mmu-miR-185-5p, mmu-miR-495-3p, mmu-miR-340-5p, mmu-miR-694, mmu-miR-3572-3p, mmu-miR-5121, mmu-miR-669f-3p, mmu-miR-3074-5p, mmu-miR-384-3p, mmu-miR-182-5p, mmu-miR-686, mmu-miR-362-5p, mmu-miR-135a-5p, mmu-miR-541-5p, mmu-miR-369-3p, mmu-miR-466n-3p, mmu-miR-3087-3p, mmu-miR-294-3p, mmu-miR-546, mmu-miR-339-3p, mmu-miR-5112, mmu-miR-466p-3p, mmu-miR-1903, mmu-miR-302a-3p, mmu-miR-466a-5p,
mmu-miR-1187, mmu-miR-3074-2-3p, mmu-miR-24-3p, mmu-miR-466h-5p, mmu-miR-5120, mmu-let-7b-5p, mmu-miR-2136, mmu-miR-3473c, mmu-miR-3470b, mmu-miR-10b-5p, mmu-miR-466m-5p, mmu-miR-375-3p, mmu-miR-141-3p, mmu-miR-665-3p, mmu-let-7i-5p, mmu-miR-335-3p, mmu-miR-883a-5p, mmu-miR-669h-5p, mmu-miR-292a-5p, mmu-let-7g-5p, mmu-miR-302b-3p, mmu-miR-687, mmu-miR-669m-3p, mmu-miR-466l-5p, mmu-miR-1306-5p,
mmu-miR-882, mmu-miR-758-3p, mmu-miR-1892, mmu-miR-150-5p, mmu-miR-3110-5p, mmu-miR-3100-3p, mmu-miR-136-5p, mmu-miR-1958, mmu-miR-30c-5p, mmu-miR-466i-5p, mmu-miR-129-2-3p, mmu-miR-3085-3p, mmu-miR-804, mmu-miR-675-3p, mmu-miR-411-5p, mmu-miR-203-5p, mmu-miR-129-5p, mmu-miR-295-3p, mmu-miR-1961, mmu-miR-543-3p, mmu-miR-34b-5p, mmu-miR-3470a, mmu-let-7f-5p, mmu-miR-5098, mmu-miR-1264-3p,
mmu-miR-1192, mmu-miR-3967, mmu-miR-490-5p, mmu-miR-204-5p, mmu-miR-1964-5p, mmu-miR-466o-3p, mmu-miR-301b-3p, mmu-miR-883b-5p, mmu-miR-3103-3p, mmu-miR-466p-5p, mmu-miR-26a-5p, mmu-let-7d-5p, mmu-miR-200a-3p, mmu-miR-297a-5p, mmu-miR-3064-5p, mmu-miR-466d-5p, mmu-miR-669m-5p, mmu-let-7c-5p, mmu-miR-466j, mmu-miR-3964, mmu-miR-466a-3p, mmu-miR-7b-5p, mmu-miR-592-5p, mmu-miR-5101, mmu-miR-1199-5p,
mmu-miR-101a-3p, mmu-miR-290a-5p, mmu-miR-194-5p, mmu-miR-206-3p, mmu-miR-342-3p, mmu-miR-362-3p, mmu-miR-451a
